# Myeloid derived suppressor cell (MDSC), Undefined

Organism: Mus musculus
Source: CellMarker 2.0
Tissue: Undefined
Condition: normal

Marker genes (3):
- Gsr (glutathione reductase): reported as Gr1; experiment (PMID 34253061)
- Itgam (integrin alpha M): experiment (PMID 34253061)
- Ptprc (protein tyrosine phosphatase receptor type C): experiment (PMID 34253061)

Cell Ontology: CL:0000889
Papers: Pneumococcal Extracellular Vesicles Modulate Host Immunity. mBio 2021 (PMID 34253061)
